Organism: Homo sapiens
Source: Enrichr library ChEA 2022
Set type: target genes near binding peaks of a transcription factor in ChIP experiments
Resource: https://maayanlab.cloud/chea3/

Genes (9):
- LAMP1 (lysosome associated membrane protein 1)
- PLCL2 (phospholipase C like 2)
- TXNRD1 (thioredoxin reductase 1)
- PTPN18 (protein tyrosine phosphatase non-receptor type 18)
- ADPRH (ADP-ribosylarginine hydrolase)
- NINJ1 (ninjurin 1)
- PCGF1 (polycomb group ring finger 1)
- IL19 (interleukin 19)
- HDGF (heparin binding growth factor)

Gene list: VDR 26986782 ChIP-Seq PBMC Human BoneMarrow
Study: PMID:26986782
